microRNA set: Visceral Leishmaniasis
Species: Homo sapiens
Database: miEAA, HMDD precursor

microRNAs (3):
hsa-mir-151a hsa-mir-15b hsa-mir-671
